Curated gene-disease associations, Comparative Toxicogenomics Database
Organism: Homo sapiens

INTELLECTUAL DEVELOPMENTAL DISORDER, AUTOSOMAL DOMINANT 38: EEF1A2 (OMIM 616393)
INTELLECTUAL DEVELOPMENTAL DISORDER, AUTOSOMAL DOMINANT 39: MYT1L (OMIM 616521)
INTELLECTUAL DEVELOPMENTAL DISORDER, AUTOSOMAL DOMINANT 41: TBL1XR1 (OMIM 616944)
INTELLECTUAL DEVELOPMENTAL DISORDER, AUTOSOMAL DOMINANT 42: GNB1 (OMIM 616973)
INTELLECTUAL DEVELOPMENTAL DISORDER, AUTOSOMAL DOMINANT 43: HIVEP2 (OMIM 616977)
INTELLECTUAL DEVELOPMENTAL DISORDER, AUTOSOMAL DOMINANT 44, WITH MICROCEPHALY: TRIO (OMIM 617061)
INTELLECTUAL DEVELOPMENTAL DISORDER, AUTOSOMAL DOMINANT 6, WITH OR WITHOUT SEIZURES: GRIN2B (OMIM 613970)
INTELLECTUAL DEVELOPMENTAL DISORDER, AUTOSOMAL DOMINANT 7: DYRK1A (OMIM 614104)
INTELLECTUAL DEVELOPMENTAL DISORDER, AUTOSOMAL RECESSIVE 14: TECR (OMIM 614020)
INTELLECTUAL DEVELOPMENTAL DISORDER, AUTOSOMAL RECESSIVE 18, WITH OR WITHOUT EPILEPSY: MED23 (OMIM 614249)
INTELLECTUAL DEVELOPMENTAL DISORDER, AUTOSOMAL RECESSIVE 27: LINS1 (OMIM 614340)
INTELLECTUAL DEVELOPMENTAL DISORDER, AUTOSOMAL RECESSIVE 34, WITH VARIANT LISSENCEPHALY: CRADD (OMIM 614499)
INTELLECTUAL DEVELOPMENTAL DISORDER, AUTOSOMAL RECESSIVE 37: ANK3 (OMIM 615493)
INTELLECTUAL DEVELOPMENTAL DISORDER, AUTOSOMAL RECESSIVE 38: HERC2 (OMIM 615516)
INTELLECTUAL DEVELOPMENTAL DISORDER, AUTOSOMAL RECESSIVE 39: TTI2 (OMIM 615541)
INTELLECTUAL DEVELOPMENTAL DISORDER, AUTOSOMAL RECESSIVE 41: KPTN (OMIM 615637)
INTELLECTUAL DEVELOPMENTAL DISORDER, AUTOSOMAL RECESSIVE 43: WASHC4 (OMIM 615817)
INTELLECTUAL DEVELOPMENTAL DISORDER, AUTOSOMAL RECESSIVE 44: METTL23 (OMIM 615942)
INTELLECTUAL DEVELOPMENTAL DISORDER, AUTOSOMAL RECESSIVE 45: FBXO31 (OMIM 615979)
INTELLECTUAL DEVELOPMENTAL DISORDER, AUTOSOMAL RECESSIVE 46: NDST1 (OMIM 616116)
INTELLECTUAL DEVELOPMENTAL DISORDER, AUTOSOMAL RECESSIVE 47: FMN2 (OMIM 616193)
INTELLECTUAL DEVELOPMENTAL DISORDER, AUTOSOMAL RECESSIVE 48: SLC6A17 (OMIM 616269)
INTELLECTUAL DEVELOPMENTAL DISORDER, AUTOSOMAL RECESSIVE 50: EDC3 (OMIM 616460)
INTELLECTUAL DEVELOPMENTAL DISORDER, AUTOSOMAL RECESSIVE 51: HNMT (PMID 33310825)
INTELLECTUAL DEVELOPMENTAL DISORDER, AUTOSOMAL RECESSIVE 52: LMAN2L (OMIM 616887)
INTELLECTUAL DEVELOPMENTAL DISORDER, AUTOSOMAL RECESSIVE 54: TNIK (OMIM 617028)
INTELLECTUAL DEVELOPMENTAL DISORDER, AUTOSOMAL RECESSIVE 56: ZC3H14 (OMIM 617125)
INTELLECTUAL DEVELOPMENTAL DISORDER, AUTOSOMAL RECESSIVE 57: MBOAT7 (OMIM 617188)
INTELLECTUAL DEVELOPMENTAL DISORDER, AUTOSOMAL RECESSIVE 58: ELP2 (OMIM 617270)
INTELLECTUAL DEVELOPMENTAL DISORDER, AUTOSOMAL RECESSIVE 59: IMPA1 (OMIM 617323)
INTELLECTUAL DEVELOPMENTAL DISORDER, AUTOSOMAL RECESSIVE 60: TAF13 (OMIM 617432)
INTELLECTUAL DEVELOPMENTAL DISORDER, X-LINKED 100: KIF4A (OMIM 300923)
INTELLECTUAL DEVELOPMENTAL DISORDER, X-LINKED 101: MID2 (OMIM 300928)
INTELLECTUAL DEVELOPMENTAL DISORDER, X-LINKED 103: KLHL15 (OMIM 300982)
INTELLECTUAL DEVELOPMENTAL DISORDER, X-LINKED 104: FRMPD4 (OMIM 300983)
INTELLECTUAL DEVELOPMENTAL DISORDER, X-LINKED 105: USP27X (OMIM 300984)
INTELLECTUAL DEVELOPMENTAL DISORDER, X-LINKED 21: IL1RAPL1 (OMIM 300143)
INTELLECTUAL DEVELOPMENTAL DISORDER, X-LINKED 41: GDI1 (OMIM 300849)
INTELLECTUAL DEVELOPMENTAL DISORDER, X-LINKED 90: DLG3 (OMIM 300850)
INTELLECTUAL DEVELOPMENTAL DISORDER, X-LINKED 96: SYP (OMIM 300802)
